PD230180
Homo sapiens, Probes & Drugs

Targets (5):
- ALDH1A1 (aldehyde dehydrogenase 1 family member A1): biochemical pActivity 4.6
- GAA (alpha glucosidase): biochemical pActivity 5.15
- KDM4E (lysine demethylase 4E): biochemical pActivity 4.4
- LMNA (lamin A/C): biochemical pActivity 8.46
- NPSR1 (neuropeptide S receptor 1): biochemical pActivity 5.0
